# plant-type vacuole membrane

Organism: Homo sapiens
Source: Enrichr library Jensen COMPARTMENTS
Set type: proteins located in a subcellular compartment
Resource: http://compartments.jensenlab.org/

Genes (142):
- A4GALT (alpha 1,4-galactosyltransferase (P1PK blood group))
- ABCA12 (ATP binding cassette subfamily A member 12)
- ABCC10 (ATP binding cassette subfamily C member 10)
- ABI3 (ABI family member 3)
- ADAM17 (ADAM metallopeptidase domain 17)
- AGK (acylglycerol kinase)
- AK2 (adenylate kinase 2)
- ALPI (alkaline phosphatase, intestinal)
- AQP1 (aquaporin 1 (Colton blood group))
- AQP3 (aquaporin 3 (Gill blood group))
- AQP6 (aquaporin 6)
- AQP7 (aquaporin 7)
- AQP8 (aquaporin 8)
- ARID1B (AT-rich interaction domain 1B)
- ASPRV1 (aspartic peptidase retroviral like 1)
- ATP11A (ATPase phospholipid transporting 11A)
- ATP12A (ATPase H+/K+ transporting non-gastric alpha2 subunit)
- ATP2B3 (ATPase plasma membrane Ca2+ transporting 3)
- ATP4A (ATPase H+/K+ transporting subunit alpha)
- ATP5MC1 (ATP synthase membrane subunit c locus 1)
- ATP5MC2 (ATP synthase membrane subunit c locus 2)
- ATP5MC3 (ATP synthase membrane subunit c locus 3)
- ATP6V0D1 (ATPase H+ transporting V0 subunit d1)
- ATP6V0D2 (ATPase H+ transporting V0 subunit d2)
- BAZ2A (bromodomain adjacent to zinc finger domain 2A)
- BNIP2 (BCL2 interacting protein 2)
- C1orf116 (chromosome 1 open reading frame 116)
- CALM1 (calmodulin 1)
- CALM2 (calmodulin 2)
- CALM3 (calmodulin 3)
- CARD16 (caspase recruitment domain family member 16)
- CBL (Cbl proto-oncogene)
- CCDC86 (coiled-coil domain containing 86)
- CCL13 (C-C motif chemokine ligand 13)
- CCZ1 (CCZ1 vacuolar protein trafficking and biogenesis associated)
- CCZ1B (CCZ1B vacuolar protein trafficking and biogenesis associated)
- CHIC2 (cysteine rich hydrophobic domain 2)
- CHMP1A (charged multivesicular body protein 1A)
- CHP1 (calcineurin like EF-hand protein 1)
- CIRBP (cold inducible RNA binding protein)
- CLCN4 (Cl-/H+ antiporter 4)
- COL18A1 (collagen type XVIII alpha 1 chain)
- CPA1 (carboxypeptidase A1)
- CRYGB (crystallin gamma B)
- CYB5A (cytochrome b5 type A)
- CYB5R3 (cytochrome b5 reductase 3)
- DUSP28 (dual specificity phosphatase 28)
- ERH (ERH mRNA splicing and mitosis factor)
- FAM220A (family with sequence similarity 220 member A)
- FBXO11 (F-box protein 11)
- GABARAPL2 (GABA type A receptor associated protein like 2)
- GEMIN6 (gem nuclear organelle associated protein 6)
- GH2 (growth hormone 2)
- GIPC1 (GIPC PDZ domain containing family member 1)
- GPR180 (G protein-coupled receptor 180)
- GUSB (glucuronidase beta)
- GYG1 (glycogenin 1)
- HPGDS (hematopoietic prostaglandin D synthase)
- HPSE (heparanase)
- IGSF9 (immunoglobulin superfamily member 9)
- INO80 (INO80 complex ATPase subunit)
- IST1 (IST1 factor associated with ESCRT-III)
- ITGA2 (integrin subunit alpha 2)
- KCNMA1 (potassium calcium-activated channel subfamily M alpha 1)
- KRT23 (keratin 23)
- LAMTOR5 (late endosomal/lysosomal adaptor, MAPK and MTOR activator 5)
- LOX (lysyl oxidase)
- LSM4 (LSM4 homolog, U6 small nuclear RNA and mRNA degradation associated)
- MBNL3 (muscleblind like splicing regulator 3)
- MGAM (maltase-glucoamylase)
- MGAT4C (MGAT4 family member C)
- MGST3 (microsomal glutathione S-transferase 3)
- MOXD1 (monooxygenase DBH like 1)
- MRPS7 (mitochondrial ribosomal protein S7)
- NEGR1 (neuronal growth regulator 1)
- NLRX1 (NLR family member X1)
- NMUR2 (neuromedin U receptor 2)
- OMG (oligodendrocyte myelin glycoprotein)
- OPN1LW (opsin 1, long wave sensitive)
- OXA1L (OXA1L mitochondrial inner membrane insertase)
- P4HTM (prolyl 4-hydroxylase, transmembrane)
- PAH (phenylalanine hydroxylase)
- PERP (p53 apoptosis effector related to PMP22)
- PFKL (phosphofructokinase, liver type)
- PFKP (phosphofructokinase, platelet)
- PI3 (peptidase inhibitor 3)
- PNMA3 (PNMA family member 3)
- POLR3GL (RNA polymerase III subunit GL)
- PORCN (porcupine O-acyltransferase)
- PPA1 (inorganic pyrophosphatase 1)
- PPP3R2 (protein phosphatase 3 regulatory subunit B, beta)
- PRF1 (perforin 1)
- PRPF19 (pre-mRNA processing factor 19)
- PTCHD3 (patched domain containing 3 (gene/pseudogene))
- RAB5A (RAB5A, member RAS oncogene family)
- RAB7A (RAB7A, member RAS oncogene family)
- RAPGEF1 (Rap guanine nucleotide exchange factor 1)
- RGS1 (regulator of G protein signaling 1)
- RIC1 (RIC1 partner of RAB6A GEF complex)
- RPL18 (ribosomal protein L18)
- RRBP1 (ribosome binding protein 1)
- SCX (scleraxis bHLH transcription factor)
- SERPINA4 (serpin family A member 4)
- SLC11A1 (solute carrier family 11 member 1)
- SLC20A1 (solute carrier family 20 member 1)
- SLC26A2 (solute carrier family 26 member 2)
- SLC30A10 (solute carrier family 30 member 10)
- SLC47A1 (solute carrier family 47 member 1)
- SLC47A2 (solute carrier family 47 member 2)
- SLC50A1 (solute carrier family 50 member 1)
- SMPX (small muscle protein X-linked)
- SMR3B (submaxillary gland androgen regulated protein 3B)
- SND1 (staphylococcal nuclease and tudor domain containing 1)
- SOCS1 (suppressor of cytokine signaling 1)
- SOS1 (SOS Ras/Rac guanine nucleotide exchange factor 1)
- SOS2 (SOS Ras/Rho guanine nucleotide exchange factor 2)
- SP2 (Sp2 transcription factor)
- SPHK2 (sphingosine kinase 2)
- STAG2 (STAG2 cohesin complex component)
- TAX1BP3 (Tax1 binding protein 3)
- TERF1 (telomeric repeat binding factor 1)
- TFF3 (trefoil factor 3)
- TNS3 (tensin 3)
- TOM1 (target of myb1 membrane trafficking protein)
- TPCN1 (two pore segment channel 1)
- TPK1 (thiamin pyrophosphokinase 1)
- TRK-CTT2
- UGP2 (UDP-glucose pyrophosphorylase 2)
- UTP25 (UTP25 small subunit processome component)
- VPS39 (VPS39 subunit of HOPS complex)
- VPS4B (vacuolar protein sorting 4 homolog B)
- VTA1 (vesicle trafficking 1)
- WDTC1 (WD and tetratricopeptide repeats 1)
- WFDC5 (WAP four-disulfide core domain 5)
- WNT10A (Wnt family member 10A)
- XK (X-linked Kx blood group antigen, Kell and VPS13A binding protein)
- XPR1 (xenotropic and polytropic retrovirus receptor 1)
- YBX3 (Y-box binding protein 3)
- ZBTB25 (zinc finger and BTB domain containing 25)
- ZC3H12A (zinc finger CCCH-type containing 12A)
- ZC3H12B (zinc finger CCCH-type containing 12B)
- ZFYVE1 (zinc finger FYVE-type containing 1)
